microRNA set: phenotypic switching (GO:0036166)
Species: Rattus norvegicus
Database: miEAA, GO Annotations mature

microRNAs (1):
- rno-miR-21-5p
